GO term: interleukin-34-mediated signaling pathway
Species: Sus scrofa
Database: Gene Ontology annotations
Description: The series of molecular signals initiated by interleukin-34 binding to its receptor on the surface of a target cell, and ending with the regulation of a downstream cellular process, e.g. transcription.
Identifier: GO:0061514
Parent terms: is a cytokine-mediated signaling pathway
Aspect: biological process
Evidence codes: IEA electronic annotation

Genes annotated directly (2):
- MAPK3 (mitogen-activated protein kinase 3): involved in, IEA
- IL34 (interleukin 34): involved in, IEA
